positive regulation of hippocampal neuron apoptotic process
Rattus norvegicus, Gene Ontology annotations

Any process that activates or increases the frequency, rate or extent of cell death by apoptotic process in hippocampal neurons.

Identifier: GO:0110090
Parent terms: is a positive regulation of neuron apoptotic process; is a regulation of hippocampal neuron apoptotic process
Regulates: positively regulates hippocampal neuron apoptotic process
Aspect: biological process
Evidence codes: IDA direct assay; IMP mutant phenotype

Genes annotated directly (5):
- Ar (androgen receptor): involved in, IMP PMID:18289534
- Lcn2 (lipocalin 2): involved in, IDA PMID:26004810
- Ptger2 (prostaglandin E receptor 2): involved in, IMP PMID:27477533
- Ptger4 (prostaglandin E receptor 4): involved in, IMP PMID:27477533
- Ptgs2 (prostaglandin-endoperoxide synthase 2): involved in, IMP PMID:27477533
